Kinase: PRKDC (protein kinase, DNA-activated, catalytic subunit)
Species: Homo sapiens
Database: KEA3, PhosphoSitePlus 2021 library
Content: substrates from PhosphoSitePlus

Substrates (48):
- AIRE (autoimmune regulator)
- AKT1 (AKT serine/threonine kinase 1)
- ASF1A (anti-silencing function 1A histone chaperone)
- CASP2 (caspase 2)
- CDKN1B (cyclin dependent kinase inhibitor 1B)
- CHEK2 (checkpoint kinase 2)
- DCLRE1C (DNA cross-link repair 1C)
- FH (fumarate hydratase)
- FUS (FUS DNA/RNA binding protein)
- GOLPH3 (golgi phosphoprotein 3)
- H1-2 (H1.2 linker histone, cluster member)
- H2AX (H2A.X variant histone)
- HNRNPU (heterogeneous nuclear ribonucleoprotein U)
- HOXA11 (homeobox A11)
- HSP90AA1 (heat shock protein 90 alpha family class A member 1)
- IGFBP3 (insulin like growth factor binding protein 3)
- IKBKG (inhibitor of nuclear factor kappa B kinase regulatory subunit gamma)
- IRF3 (interferon regulatory factor 3)
- LIG4 (DNA ligase 4)
- MCC (MCC regulator of Wnt signaling pathway)
- MED1 (mediator complex subunit 1)
- NABP2 (nucleic acid binding protein 2)
- NFKB1 (nuclear factor kappa B subunit 1)
- NHEJ1 (non-homologous end joining factor 1)
- PDX1 (pancreatic and duodenal homeobox 1)
- PELP1 (proline, glutamate and leucine rich protein 1)
- PNKP (polynucleotide kinase 3'-phosphatase)
- PNPT1 (polyribonucleotide nucleotidyltransferase 1)
- POLL (DNA polymerase lambda)
- POLR2A (RNA polymerase II subunit A)
- POU2F1 (POU class 2 homeobox 1)
- PRKAG1 (protein kinase AMP-activated non-catalytic subunit gamma 1)
- PRKDC (protein kinase, DNA-activated, catalytic subunit)
- RAG2 (recombination activating 2)
- RPA2 (replication protein A2)
- SRF (serum response factor)
- TDP1 (tyrosyl-DNA phosphodiesterase 1)
- TOP1 (DNA topoisomerase I)
- TP53 (tumor protein p53)
- USF1 (upstream transcription factor 1)
- VCP (valosin containing protein)
- VIM (vimentin)
- WRN (WRN RecQ like helicase)
- XPA (XPA, DNA damage recognition and repair factor)
- XRCC1 (X-ray repair cross complementing 1)
- XRCC4 (X-ray repair cross complementing 4)
- XRCC5 (X-ray repair cross complementing 5)
- XRCC6 (X-ray repair cross complementing 6)
